Organism: Homo sapiens
Source: ChEA3 tissue library, fibroblast
Content: genes co-expressed with the factor in samples of this tissue

Co-expressed genes (300):
ATP13A3, ANLN, SLCO1B3, RAD23BP3, IPO7, RP11-566K19.11, ZP4, IPO5, PPIF, FOXG1, SRGN, SLC43A3, FGF2, IGHV1OR15-6, HOXD8, DDX21, CTNNAL1, UAP1, DNER, NUP153, RACGAP1, PLOD2, TOP2A, CAB39, AHCTF1,
CEP55, ERLIN1, PICALM, ARB2BP, MET, SERPINB4, DQX1, PDS5A, ALX1, PTPRJ, MCMBP, LAMB3, PAK2, AGPS, UHMK1, HSPA8, TFRC, NSD2, NOTCH2, ZFP91, DPY19L1, PURB, SERPINE1, BZW1P2, FRMD3,
SUZ12, TASOR2, AC073135.3, TFDP1, STT3B, EMP1, XPO6, RB1, UBE3C, SACS, LRRC59, NCAPD2, BRIP1, PRKDC, KIF5B, SETD7, DHX9, DEK, NRIP1, PIP5K1A, KPNB1, TOPBP1, MRPL49P2, XPO1, DLG1,
TRIP12, G0S2, ETF1, TCF19, CORO1C, TLX2, ETS1, CENPI, GEMIN5, FOXM1, STAG1, BMAL2, DDX53, FAM120A, SMC2, ABCE1, FAM167A, WWC1, AC021106.1, ADIPOR2, FAM91A1, ODC1, USP12, ARHGAP29, FSTL1,
SHCBP1, SLC7A1, HCLS1, TXNDC5, CENPO, HASPIN, ERBIN, KIF11, CTD-2318O12.1, EIF4G1, CSE1L, NEMP1, HEPHL1, NDC1, ARHGAP11A, PLK4, TPX2, RP11-295D4.7, THAP12, RBL1, PPP3R1, KLHL15, MCIDAS, AOX1, FLNB,
OXSR1, CIP2A, IQGAP1, RP11-551L14.7, RP11-125F14.2, SMCHD1, CDC27, SSRP1, MAPK1, IL31RA, TMPO, ALCAM, PCGF5, SLC39A14, ZBTB38, PRKAA1, PRC1, RTTN, CKAP5, ITGB1, UBA2, RP11-110I1.5, TRAM2, GNG12, KIF24,
WNK1, ERCC6L, HEATR1, AMH, CRISP3, HNRNPK, MYBL1, HDGF, SRSF1, LY6K, RP11-564D11.3, POLQ, NUP50, PRKD3, RASA1, POFUT1, ATAD2, MSN, ZNF367, ATP11B, SPAG9, SACK1D, RAD23B, PALM2AKAP2, ECT2,
YAP1, ACTR2, TPM4, LMNB2, STRN, QSOX2, TBC1D9, MED1, PLEKHA2, SIGLEC22P, MICALL1, JOSD1, RTP3, CDCA2, FIGNL1, CBX1, SSR3, NECTIN3, NCEH1, ASXL1, HOXD4, GCNT1, FMNL2, RBBP8, RRM1,
TOMM70, HACD2, TSR1, SPAG5, CSAG1, MAGEA12, BLTP2, HMMR, IFFO2, TSSK5P, PDE8A, UBQLN1, MICAL2, FN1, VIM, C22orf23, MYH9, MICAL3, PPP4R1, FANCI, CPSF7, EIF4A1, MELK, OCRL, SF3B3,
IPO8, NCKAP1, TNPO1, RAPH1, BIRC2, CANX, STIL, DEPDC1, DIAPH1, INCENP, VIRMA, SYNCRIP, KIFC1, NCAPH, NUP188, NCAPD3, HIRA, DMBT1, RRAS2, BMS1P22, YWHAG, ALDH1A2, PACSIN2, WDR82, IL1A,
KCTD4, UTP20, AP000705.6, OTUD4, HSPA9, KIF4A, AL109923.1, SERTAD2, HAS2, LRRC8C, JPT2, SENP3, NAA50, SPANXN4, PPP4R2, GSPT1, NR3C1, DIAPH3, CKAP2L, FGFBP1, ITGA5, IQGAP3, SGO2, HSPA13, BPNT2,
HIPK1, MYRF, LMAN1, COL17A1, ZNF664, ASAP2, ARFGEF2, PABPC4, TEX14BP, SPECC1L, RPS6KA4, NUP98, NCAPG, UBL3, RHOQP1, FOSL2, GSTCD, YWHAH, STEAP1B, CCDC47, TMEM123, CLSTN1, SUPT16H, MMP3, IL1B

Transcription factor: BNC1 (basonuclin zinc finger protein 1)
